Organism: Homo sapiens
Source: Harmonizome dataset COSMIC Cell Line Gene CNV Profiles
Set type: cell line
Association: gene-cell line associations by copy number variation of gene across cell lines
Measurement: copy number variation by microarray

Low copy number (3):
- SIL1 (SIL1 nucleotide exchange factor)
- CTNNA1 (catenin alpha 1)
- TMPRSS11E (transmembrane serine protease 11E)

Gene set: SNU-407
cell line derived from large_intestine (Cancer Cell Line Encyclopedia)
